GO term: nuclear polyadenylation-dependent snoRNA catabolic process
Species: Danio rerio
Database: Gene Ontology annotations
Description: The chemical reactions and pathways occurring in the nucleus and resulting in the breakdown of a small nucleolar RNA (snoRNA) molecule, initiated by the enzymatic addition of a sequence of adenylyl residues (polyadenylation) at the 3' end the target snoRNA.
Identifier: GO:0071036
Parent terms: is a sno(s)RNA catabolic process; is a nuclear RNA surveillance
Aspect: biological process
Evidence codes: IBA biological aspect of ancestor

Genes annotated directly (2):
- exosc10 (exosome component 10): involved in, IBA
- zcchc7 (zinc finger, CCHC domain containing 7): involved in, IBA
